Phenotype: decreased circulating total protein level
Species: Mus musculus
Database: Mouse Genome Informatics, Mammalian Phenotype annotations of single-gene genotypes
Description: total circulating protein level below the normal range
Identifier: MP:0005567
Synonyms: hypoproteinemia; reduced circulating total protein level
Parent terms: is a abnormal circulating total protein level; is a decreased circulating protein level

Genes whose perturbation gives this phenotype (152):
- Aak1: Aak1<tm1b(EUCOMM)Hmgu>/Aak1<tm1b(EUCOMM)Hmgu>
- Acbd5: Acbd5<tm1b(EUCOMM)Wtsi>/Acbd5<tm1b(EUCOMM)Wtsi>
- Acsl5: Acsl5<tm1.1(KOMP)Vlcg>/Acsl5<tm1.1(KOMP)Vlcg>
- Acy3: Acy3<em1(IMPC)J>/Acy3<em1(IMPC)J>
- Ada: Ada<tm1Mw>/Ada<tm1Mw> PMID:7731963
- Adnp2: Adnp2<em3(IMPC)Tcp>/Adnp2<em3(IMPC)Tcp>
- Akap9: Akap9<tm1a(KOMP)Wtsi>/Akap9<+>; Akap9<tm1a(KOMP)Wtsi>/Akap9<+> PMID:24652767
- Aldh2: Aldh2<tm1a(EUCOMM)Wtsi>/Aldh2<tm1a(EUCOMM)Wtsi>
- Amfr: Amfr<tm1a(KOMP)Wtsi>/Amfr<tm1a(KOMP)Wtsi>
- Anp32b: Anp32b<tm1Mak>/Anp32b<tm1Mak> PMID:26558540
- Arhgap42: Arhgap42<em1(IMPC)H>/Arhgap42<em1(IMPC)H>
- Arl5c: Arl5c<tm1.1(KOMP)Vlcg>/Arl5c<tm1.1(KOMP)Vlcg>
- Arpc4: Arpc4<tm1a(EUCOMM)Wtsi>/Arpc4<+>
- Atg4b: Atg4b<tm1b(EUCOMM)Hmgu>/Atg4b<tm1b(EUCOMM)Hmgu>
- Atp13a3: Atp13a3<em1(IMPC)J>/Atp13a3<em1(IMPC)J>
- Atp5mk: Atp5mk<tm1b(EUCOMM)Wtsi>/Atp5mk<tm1b(EUCOMM)Wtsi>
- Baz1b: Baz1b<tm2a(KOMP)Wtsi>/Baz1b<+>
- Bloc1s4: Bloc1s4<em1(IMPC)Mbp>/Bloc1s4<em1(IMPC)Mbp>
- Boc: Boc<tm1b(KOMP)Wtsi>/Boc<tm1b(KOMP)Wtsi>
- Btbd1: Btbd1<tm1a(KOMP)Wtsi>/Btbd1<tm1a(KOMP)Wtsi>
- Calcoco1: Calcoco1<em1(IMPC)H>/Calcoco1<em1(IMPC)H>
- Ccl3: Ccl3<em1(IMPC)H>/Ccl3<em1(IMPC)H>
- Ccnt1: Ccnt1<em1(IMPC)J>/Ccnt1<em1(IMPC)J>
- Ceacam3: Ceacam3<em1(IMPC)Wtsi>/Ceacam3<em1(IMPC)Wtsi>
- Chd7: Chd7<tm2a(EUCOMM)Wtsi>/Chd7<+> PMID:36232804
- Cldn12: Cldn12<tm1.1(KOMP)Vlcg>/Cldn12<tm1.1(KOMP)Vlcg> PMID:31511021
- Clock: Clock<em1(IMPC)Ccpcz>/Clock<em1(IMPC)Ccpcz>
- Col16a1: Col16a1<em1(IMPC)J>/Col16a1<em1(IMPC)J>
- Col4a2: Col4a2<em1(IMPC)Wtsi>/Col4a2<+>
- Col4a5: Col4a5<tm1b(EUCOMM)Wtsi>/Y; Col4a5<tm1b(EUCOMM)Wtsi>/Col4a5<tm1b(EUCOMM)Wtsi>; Col4a5<em1Keha>/Y PMID:30582011
- Comt: Comt<tm1b(EUCOMM)Wtsi>/Comt<tm1b(EUCOMM)Wtsi>
- Cpap: Cpap<tm1a(EUCOMM)Wtsi>/Cpap<tm1a(EUCOMM)Wtsi>
- Cracdl: Cracdl<tm1b(KOMP)Wtsi>/Cracdl<tm1b(KOMP)Wtsi>
- Ctdspl: Ctdspl<tm1.1(KOMP)Mbp>/Ctdspl<tm1.1(KOMP)Mbp>
- Ctsa: Ctsa<tm2b(EUCOMM)Hmgu>/Ctsa<tm2b(EUCOMM)Hmgu>
- Cxcl14 (C-X-C motif chemokine ligand 14): Cxcl14<em1(IMPC)H>/Cxcl14<em1(IMPC)H>
- Cyb561: Cyb561<tm1a(EUCOMM)Wtsi>/Cyb561<tm1a(EUCOMM)Wtsi>; Cyb561<tm1b(EUCOMM)Wtsi>/Cyb561<tm1b(EUCOMM)Wtsi>
- Dbn1: Dbn1<tm1a(KOMP)Wtsi>/Dbn1<tm1a(KOMP)Wtsi>
- Dbnl: Dbnl<tm1b(KOMP)Wtsi>/Dbnl<tm1b(KOMP)Wtsi>
- Dennd5b: Dennd5b<em1(IMPC)Tcp>/Dennd5b<em1(IMPC)Tcp>
- Dll1: Dll1<tm1Gos>/Dll1<+> PMID:19562077
- Dusp26: Dusp26<tm1a(KOMP)Wtsi>/Dusp26<tm1a(KOMP)Wtsi>
- Efcab7: Efcab7<em1(IMPC)J>/Efcab7<em1(IMPC)J>
- Elk4 (ETS transcription factor ELK4): Elk4<tm1a(EUCOMM)Wtsi>/Elk4<tm1a(EUCOMM)Wtsi>
- Esco1: Esco1<tm1(KOMP)Wtsi>/Esco1<tm1(KOMP)Wtsi>
- Etv6: Etv6<em1(IMPC)Rbrc>/Etv6<+>
- Evc2: Evc2<em1(IMPC)Mbp>/Evc2<em1(IMPC)Mbp>
- Fabp2: Fabp2<em1(IMPC)Hmgu>/Fabp2<em1(IMPC)Hmgu>
- Fbxl19: Fbxl19<tm1b(EUCOMM)Wtsi>/Fbxl19<+>
- Fbxl3: Fbxl3<em1(IMPC)Ccpcz>/Fbxl3<em1(IMPC)Ccpcz>
- Fbxo11 (F-box protein 11): Fbxo11<tm2b(EUCOMM)Wtsi>/Fbxo11<+>
- Fkbp9: Fkbp9<tm1a(EUCOMM)Hmgu>/Fkbp9<tm1a(EUCOMM)Hmgu>
- Gc (vitamin D binding protein): Gc<tm1.1(KOMP)Vlcg>/Gc<tm1.1(KOMP)Vlcg>
- Ggnbp2: Ggnbp2<tm1b(KOMP)Wtsi>/Ggnbp2<+>
- Gna11: Gna11<tm1a(EUCOMM)Wtsi>/Gna11<tm1a(EUCOMM)Wtsi>
- Gnb2: Gnb2<em1(IMPC)J>/Gnb2<em1(IMPC)J>
- Gse1 (genetic suppressor element 1, coiled-coil protein): Gse1<tm1a(EUCOMM)Wtsi>/Gse1<+>
- Gzf1 (GDNF-inducible zinc finger protein 1): Gzf1<em1(IMPC)Tcp>/Gzf1<em1(IMPC)Tcp>
- H2-T24: H2-T24<em1(IMPC)Wtsi>/H2-T24<em1(IMPC)Wtsi>
- H2ab3: H2ab3<em1(IMPC)Wtsi>/H2ab3<em1(IMPC)Wtsi>
- H2az1: H2az1<em1(IMPC)J>/H2az1<+>
- Hycc1: Hycc1<em1(IMPC)Ccpcz>/Hycc1<em1(IMPC)Ccpcz>
- Hyls1: Hyls1<em1(IMPC)Tcp>/Hyls1<+>
- Il2ra: Il2ra<tm1b(EUCOMM)Wtsi>/Il2ra<tm1b(EUCOMM)Wtsi>
- Jak1: Jak1<M1Mhda>/Jak1<+> PMID:23791841
- Kcne3: Kcne3<tm1.1(KOMP)Vlcg>/Kcne3<tm1.1(KOMP)Vlcg>
- Kdm4b: Kdm4b<tm1a(EUCOMM)Wtsi>/Kdm4b<+>
- Kif21b: Kif21b<tm1a(KOMP)Wtsi>/Kif21b<tm1a(KOMP)Wtsi>
- Kiss1r: Kiss1r<tm1.1Lex>/Kiss1r<tm1.1Lex> PMID:22067321
- Klf16: Klf16<em1(IMPC)J>/Klf16<+>
- Krt87: Krt87<em1(IMPC)Wtsi>/Krt87<em1(IMPC)Wtsi>
- Lamb2: Lamb2<npht>/Lamb2<npht> PMID:24293254
- Lonrf2: Lonrf2<em2(IMPC)H>/Lonrf2<em2(IMPC)H>
- Loxl1: Loxl1<tm1.1(KOMP)Vlcg>/Loxl1<tm1.1(KOMP)Vlcg>
- Ltbp1: Ltbp1<tm1a(EUCOMM)Wtsi>/Ltbp1<tm1a(EUCOMM)Wtsi>
- Magel2: Magel2<em2(IMPC)H>/Magel2<em2(IMPC)H>
- Man2b2: Man2b2<tm1b(KOMP)Wtsi>/Man2b2<tm1b(KOMP)Wtsi>
- Mgat2: Mgat2<tm1.1Jxm>/Mgat2<tm1.1Jxm> PMID:11805078
- Miga2 (mitoguardin 2): Miga2<tm1a(KOMP)Wtsi>/Miga2<tm1a(KOMP)Wtsi>
- Mir129-2: Mir129-2<em1(IMPC)Kmpc>/Mir129-2<em1(IMPC)Kmpc>
- Mmaa: Mmaa<em1(IMPC)J>/Mmaa<em1(IMPC)J>
- Myl12b: Myl12b<tm1a(EUCOMM)Wtsi>/Myl12b<tm1a(EUCOMM)Wtsi>
- Myoz3: Myoz3<em1(IMPC)J>/Myoz3<em1(IMPC)J>
- Myzap: Myzap<em1(IMPC)J>/Myzap<em1(IMPC)J>
- Nagk: Nagk<tm1b(EUCOMM)Hmgu>/Nagk<tm1b(EUCOMM)Hmgu>
- Neu1: Neu1<tm1Adz>/Neu1<tm1Adz> PMID:12023988
- Nrxn1: Nrxn1<tm1b(KOMP)Wtsi>/Nrxn1<tm1b(KOMP)Wtsi>
- Oaz2: Oaz2<em1(IMPC)J>/Oaz2<em1(IMPC)J>
- Parvb: Parvb<tm1a(EUCOMM)Wtsi>/Parvb<tm1a(EUCOMM)Wtsi>
- Peak1: Peak1<em1(IMPC)J>/Peak1<em1(IMPC)J>
- Pear1: Pear1<tm1a(KOMP)Wtsi>/Pear1<tm1a(KOMP)Wtsi>
- Pes1: Pes1<tm1b(EUCOMM)Wtsi>/Pes1<+>
- Pex3: Pex3<tm1a(EUCOMM)Wtsi>/Pex3<tm1a(EUCOMM)Wtsi>
- Pgam5: Pgam5<tm1b(EUCOMM)Wtsi>/Pgam5<tm1b(EUCOMM)Wtsi>
- Pkd1: Pkd1<tm1b(EUCOMM)Hmgu>/Pkd1<+>
- Pkn2: Pkn2<tm1b(KOMP)Wtsi>/Pkn2<+>
- Plvap (plasmalemma vesicle associated protein): Plvap<tm1.2Rvst>/Plvap<tm1.2Rvst> PMID:23237953
- Ppie: Ppie<em1(IMPC)Tcp>/Ppie<+>
- Prss53: Prss53<em3(IMPC)Wtsi>/Prss53<em3(IMPC)Wtsi>
- Psd3: Psd3<em1(IMPC)H>/Psd3<em1(IMPC)H>
- Psmc2: Psmc2<tm1b(EUCOMM)Hmgu>/Psmc2<+>
- Rab28: Rab28<em1(IMPC)J>/Rab28<em1(IMPC)J>
- Rabgap1: Rabgap1<tm1b(EUCOMM)Hmgu>/Rabgap1<tm1b(EUCOMM)Hmgu>
- Rcc2: Rcc2<tm1b(EUCOMM)Wtsi>/Rcc2<tm1b(EUCOMM)Wtsi>
- Relb: Relb<shep>/Relb<shep>
- Rgsc333: Rgsc333/Rgsc333<+>
- Rhpn1: Rhpn1<tm1b(KOMP)Wtsi>/Rhpn1<tm1b(KOMP)Wtsi>
- Rint1: Rint1<tm1b(KOMP)Wtsi>/Rint1<+>
- Rnf10: Rnf10<tm1b(KOMP)Wtsi>/Rnf10<tm1b(KOMP)Wtsi>
- Rnf180: Rnf180<em1(IMPC)J>/Rnf180<em1(IMPC)J>
- Rrbp1: Rrbp1<em1(IMPC)J>/Rrbp1<em1(IMPC)J>
- Scube3: Scube3<m1Mhda>/Scube3<m1Mhda> PMID:27815347
- Sdc4: Sdc4<tm2b(KOMP)Wtsi>/Sdc4<tm2b(KOMP)Wtsi>
- Sema3f: Sema3f<tm1b(EUCOMM)Hmgu>/Sema3f<tm1b(EUCOMM)Hmgu>
- Sidt2: Sidt2<em1(IMPC)Wtsi>/Sidt2<em1(IMPC)Wtsi>
- Sik1: Sik1<tm1.1(KOMP)Vlcg>/Sik1<tm1.1(KOMP)Vlcg>
- Slc29a3: Slc29a3<em1(IMPC)Wtsi>/Slc29a3<em1(IMPC)Wtsi>
- Slc38a10 (solute carrier family 38, member 10): Slc38a10<tm1a(EUCOMM)Wtsi>/Slc38a10<tm1a(EUCOMM)Wtsi>; Slc38a10<tm2a(EUCOMM)Wtsi>/Slc38a10<tm2a(EUCOMM)Wtsi>
- Snip1: Snip1<tm1a(EUCOMM)Wtsi>/Snip1<+>
- Snx8: Snx8<tm2a(EUCOMM)Hmgu>/Snx8<tm2a(EUCOMM)Hmgu>
- Spg11: Spg11<em1(IMPC)J>/Spg11<em1(IMPC)J>
- Sptbn1: Sptbn1<tm1a(EUCOMM)Wtsi>/Sptbn1<+>
- Sun1 (Sad1 and UNC84 domain containing 1): Sun1<tm1b(EUCOMM)Wtsi>/Sun1<tm1b(EUCOMM)Wtsi>
- Sytl3 (synaptotagmin-like 3): Sytl3<em1(IMPC)Wtsi>/Sytl3<em1(IMPC)Wtsi>
- Tanc2: Tanc2<em1(IMPC)Hmgu>/Tanc2<em1(IMPC)Hmgu>
- Tars3 (threonyl-tRNA synthetase 3): Tars3<em1(IMPC)J>/Tars3<em1(IMPC)J>
- Tbc1d2b: Tbc1d2b<tm1a(EUCOMM)Hmgu>/Tbc1d2b<tm1a(EUCOMM)Hmgu>
- Tctn3: Tctn3<em1(IMPC)J>/Tctn3<+>
- Tex261: Tex261<tm1b(EUCOMM)Wtsi>/Tex261<tm1b(EUCOMM)Wtsi>
- Tff1: Tff1<tm1a(EUCOMM)Wtsi>/Tff1<tm1a(EUCOMM)Wtsi>
- Timm8a1: Timm8a1<em1(IMPC)Tcp>/Y
- Tmem116: Tmem116<tm1b(EUCOMM)Hmgu>/Tmem116<tm1b(EUCOMM)Hmgu>
- Tmem161b: Tmem161b<tm2b(EUCOMM)Hmgu>/Tmem161b<+>
- Tmem167: Tmem167<tm1a(EUCOMM)Hmgu>/Tmem167<+>
- Tns2: Tns2<nph>/Tns2<nph> PMID:2523501
- Topors: Topors<em1(IMPC)J>/Topors<em1(IMPC)J>
- Tram1: Tram1<em1(IMPC)J>/Tram1<em1(IMPC)J>
- Tram2 (translocating chain-associating membrane protein 2): Tram2<tm1a(KOMP)Wtsi>/Tram2<tm1a(KOMP)Wtsi>
- Tspoap1: Tspoap1<em1(IMPC)H>/Tspoap1<em1(IMPC)H>
- Ubr1 (ubiquitin protein ligase E3 component n-recognin 1): Ubr1<tm1Avar>/Ubr1<tm1Avar> PMID:11689692
- Ubxn1: Ubxn1<em1(IMPC)J>/Ubxn1<em1(IMPC)J>
- Usp54 (ubiquitin specific peptidase 54): Usp54<tm1b(KOMP)Wtsi>/Usp54<tm1b(KOMP)Wtsi>
- Vkorc1l1: Vkorc1l1<em1(IMPC)J>/Vkorc1l1<em1(IMPC)J>
- Vpreb3: Vpreb3<em1(IMPC)Wtsi>/Vpreb3<em1(IMPC)Wtsi>
- Wbp1l: Wbp1l<tm2b(EUCOMM)Hmgu>/Wbp1l<tm2b(EUCOMM)Hmgu>
- Wdr45: Wdr45<em1Wrst>/Y PMID:34043061
- Wwox: Wwox<tm1Ria>/Wwox<tm1Ria> PMID:18487609
- Ywhab: Ywhab<tm1b(EUCOMM)Hmgu>/Ywhab<tm1b(EUCOMM)Hmgu>
- Zfand3: Zfand3<em1(IMPC)J>/Zfand3<em1(IMPC)J>
- Zfand6: Zfand6<em1(IMPC)Mbp>/Zfand6<em1(IMPC)Mbp>
- Zfp558: Zfp558<em1(IMPC)Mbp>/Zfp558<em1(IMPC)Mbp>
- Zmpste24: Zmpste24<tm1Sgy>/Zmpste24<tm1Sgy> PMID:12235369
